Gene set: Osteoarthritis
Species: Homo sapiens
Database: Enrichr library Elsevier Pathway Collection
Set type: genes taking part in a curated pathway
Resource: http://www.transgene.ru/disease-pathways/

Genes (82):
IL1B, SOS1, TRAF2, AGER, MAPK14, COL10A1, GSK3B, MAP2K6, EPAS1, COL2A1, MAP2K1, AXIN1, MMP1, MAPK8, MAP2K7, MAP2K4, IL1R1, ADAMTS4, IL1RAP, MAP3K5, MMP13, PDPK1, TGFBR2, FRZB, PTCH1,
LRP6, MAPK9, MAP3K1, GRB2, SMAD1, SMAD5, MAPK1, SDC1, NFKBIA, DVL1, TNFRSF1B, MAPK10, FRAT1, RUNX2, TNF, BGLAP, ACAN, SPARC, SMAD3, SMAD9, GLI1, SPP1, CTNNB1, SMAD2, MAPK3,
MAP3K14, RAC1, SMO, KRAS, SHC1, MIR140, MAP3K7, SDC4, TNFRSF1A, GLI3, MYD88, DDR2, VEGFA, IRAK1, FOS, TRAF6, IRAK4, ACVRL1, SMURF2, TGFBR1, AKT1, TGFB2, ADAMTS5, TRADD, MAP2K3,
WNT3A, TAB1, MAP2K2, IHH, JUN, MMP3, RAF1
